Gene list: TG(22:5(4Z,7Z,10Z,13Z,16Z)/20:0/20:4(8Z,11Z,14Z,17Z))
Species: Homo sapiens
Database: Harmonizome dataset HMDB Metabolites of Enzymes
Link: http://www.hmdb.ca/metabolites/HMDB54944
Set type: metabolite
Association: protein-metabolite associations by manual literature curation
Measurement: association by literature curation

Genes (34):
CD36 MTTP MOGAT2 LIPG APOA1 CEL LIPE CETP CPT2 PNLIPRP2 APOE APOC3 PNPLA4 PNPLA3 CPT1A MOGAT1 PNLIP LIPA PNLIPRP1 LIPF LIPC SLC27A1 MGLL P4HB DGAT1
PLB1 CES1 APOB DGAT2 APOA4 APOA5 LPL MOGAT3 CPT1B
